Set: Endogenous Depression
Species: Homo sapiens
Database: Harmonizome dataset DisGeNET Gene-Disease Associations
Description: A mental depression that is characterized by a dysregulation of the endogenous opioid system and not of the monaminergic system. (Human Disease Ontology, DOID_1595)
Link: https://www.disgenet.org/browser/0/1/0/C0011573
Set type: disease
Association: gene-disease associations curated from genetic association studies
Measurement: genetic association by data aggregation from genome-wide association and other genetic association studies

Genes (52):
ACSL4 ADORA2A ALB APP BDNF CADM1 CNR2 COMT CREBBP CRH CSF3 DBH DISC1 DIXDC1 DRD5 FGF2 FGFR1 FTH1 FTL GHRL GLO1 GNAS GNB1 GSK3A GSK3B
HAP1 HLA-B HLA-C HTR7 IFNA2 IL6 KCNK2 MIF MORC1 MTHFR NOS1 NPY NPY1R NR3C1 PDCD2 PDCD6 POMC PON1 PTGS2 RELN S100A10 SELP SLC6A4 SNAP25 SOD1
TG TPH2
